Disease: permanent neonatal diabetes mellitus
Species: Homo sapiens
Database: GenCC gene-disease validity submissions
Identifier: MONDO:0100164

Genes (12):
- HNF1B (HNF1 homeobox B): strong (autosomal dominant, Genomics England PanelApp)
- PDX1 (pancreatic and duodenal homeobox 1): strong (autosomal recessive, Genomics England PanelApp); supportive (autosomal dominant, Orphanet) PMID:20301620 PMID:22498247
- PTF1A (pancreas associated transcription factor 1a): strong (autosomal recessive, Genomics England PanelApp)
- INS (insulin): strong (autosomal dominant, Genomics England PanelApp); supportive (autosomal dominant, Orphanet) PMID:20301620 PMID:21844708
- MNX1 (motor neuron and pancreas homeobox 1): strong (autosomal recessive, Genomics England PanelApp); strong (autosomal recessive, PanelApp Australia) PMID:36586106
- GCK (glucokinase): supportive (autosomal dominant, Orphanet) PMID:20301620 PMID:21844708
- SLC2A2 (solute carrier family 2 member 2): strong (autosomal recessive, Genomics England PanelApp)
- STAT3 (signal transducer and activator of transcription 3): supportive (autosomal dominant, Orphanet) PMID:28073828
- GATA4 (GATA binding protein 4): strong (autosomal dominant, Genomics England PanelApp)
- KCNJ11 (potassium inwardly rectifying channel subfamily J member 11): supportive (autosomal dominant, Orphanet) PMID:20301620 PMID:21844708
- ABCC8 (ATP binding cassette subfamily C member 8): strong (autosomal recessive, Genomics England PanelApp); supportive (autosomal dominant, Orphanet) PMID:20301620 PMID:21844708
- NEUROG3 (neurogenin 3): strong (autosomal recessive, Genomics England PanelApp)
